Organism: Homo sapiens
Source: GTRD 20.06 (part 3 of 5)
Method: at least one ChIP-seq meta-cluster of the factor in the promoter, -1000 to +100 bp from the transcription start site

Bound genes, continued:
MAP3K5, ENSG00000279886, MIR4525, STK10, PPHLN1, SYS1-DBNDD2, CD47, NAP1L4, EMD, ALKBH7, TRAM2, TALDO1, ADAMTS2, SOD1, SLC35B4, ICE1, LGI4, ENSG00000283635, ACTR10, TUBGCP5, PDXDC1, HEATR3, ENSG00000231304, ZIC1, RAB3C,
ZNF195, SUPT4H1, HMGXB4, ARHGEF2, ATP5MC2, PSAP, TNPO2, STX16-NPEPL1, SNORD13, CCDC121, LOC100507250, UBE4B, MBD4, CCNO-DT, CWC15, AC140725.1, EED, ENSG00000234509, SYS1, MIR7845, MTBP, LIN9, STC2, COL6A4P1, POLR2C,
COX18, LSM10, ZIC4, CHKA, SNORD43, ROGDI, CLK1, ST18, SMYD2, CYTH3, KLHL11, CBX3, USP5, TAMM41, RDH10, DRAM2, ZNF326, STAT5A, BIRC2, RAB33A, ENSG00000224795, ENSG00000229921, ERI3, KDM4A, UBE2G2,
FRG1-DT, DEK, FAM229A, ENSG00000280530, AF106564.1, RGS3, SDF4, ENSG00000268643, SEZ6L2, FHIP1A-DT, GPX4, CYP4F11, ACTR6, ZNF81, MAF, RPS16, FRG1, NPLOC4, CHMP4B, MRPS27, MIF, RASSF1-AS1, DENND4C, ENSG00000254635, ARL16,
ZFAND6, MAPK6, ATIC, ANKRD17-DT, S100A16, CANT1, AATF, TTLL3, PI4KAP1, ENSG00000257800, PSMD8, ATF7, XPO4, TLR1, ATL2, GLO1, LOC100422519, AC069185.1, PYCR2, ZDHHC24, BCOR, AC009403.2, ZNF414, MRPL33, AXIN2,
AC013762.1, EGLN2, GRHL1, HCCS-DT, PABPC1, CCDC134, TMEM65, PSMF1, OXTR, CLDN14, S100A14, DNM3, PCMT1, PYCR3, ENSG00000254027, ZNF252P, ZFYVE9, ATF6, ERGIC1, LINC03008, AC092117.1, AC025580.3, RAB33B, CERS2, CYP20A1,
ENSG00000257767, STK38, OSGIN2, BNIP3L, PUS10, UPP2, SNHG7, YPEL4, IBTK, MAU2, ENAH, SLC49A4, NCKIPSD, RPL3, SLC9D1, NSMF, COX7A2, ENSG00000261717, CLBA1, AC106028.2, HMBOX1, USP7, STYXL1, C10orf95-AS1, RGS9BP,
TROAP, ZCRB1, AURKAIP1, RPAP3, NUP214, NFKBIE, TRIM67-AS1, SINHCAF, AP003068.1, TUBB2B, ENSG00000206145, DDX19B, SLC1A4, MGA, MYL5, SPOUT1, ADRM1, CKAP2-DT, GRIA4, NDUFB7, PNPLA7, ENSG00000226200, ZNF503, FKBP4, PPP1R3D,
ATP13A1, ADCK5, MAFK, MAPK9, AL138995.1, SLC8A1, YLPM1, MPDU1-AS1, XRCC3, ZNF506, ZNF271P, AC006115.1, SGSH, RMND1, LOC124904769, AC138932.5, CEP19, SET, PRORSD1P, ENSG00000258197, AC015726.2, SGF29, PABPC5, VCPKMT, MAD2L1,
NSUN5, IQCE, EIF4A2, AC073842.2, EIF2S3, APBA2, C16orf86, GALNT13, AL449423.1, SUPT16H, AKAP10, CSK, ENSG00000167774, RN7SL832P, PC, SNHG26, HPS5, VWA8-AS1, MIR4526, SH3BGRL3, ST6GALNAC6, AL391069.3, ODF2, CIMIP6, SUMO2,
PDP1, PNO1, LOC124904154, ADHFE1, SLC25A48, ZNF784, PPP1R18, DNLZ, CYB5R5, CTTNBP2NL, ZNF577, ENSG00000256646, TSGA10, CYRIB, FMN1, AC099343.2, ATP6V0B, DBIL5P, TOR1A, RFC1, PML, AKR1D1, SMC2, AC027307.1, SMPD3,
SSB, CCDC174, MASTL, GRHPR, OGFRL1, NIPAL1, LRRC46, C22orf39, POU2AF1, NAXD, TSLIG3C, HINT1, ANXA2R, AC026124.2, CD101-AS1, COMMD3-BMI1, DNALI1, ENSG00000283143, PITPNA-AS1, SLC10A3, STAG1-DT, TMEM253, TRIM23, SAMM50, ENSG00000267699,
AC079834.2, AP002770.1, DPM2, KLHDC9, ENSG00000264914, EIF4A3, SWI5, CHST3, RN7SKP114, ACAP2, H2AZ1, BAZ2B, FUT9, ENSG00000265818, CDRT15P3, ADSL, ENSG00000256500, MANEA, ENSG00000244682, AC022146.2, SLC27A4, ANKRD11, BUD13-DT, INPPL1, DDX31,
RFT1, MIR3649, EXTL3-AS1, TTC9B, AC012508.2, RGR, BRWD3, KCNH1, USP27X, NOCT, PDE4D, LINC02226, AC017100.1, DPYD, ENSG00000250159, AC073655.1, SEC14L2, CCDC88C, PPP4R3B-DT, CCT6A, PREX2, DGUOK, PPP5D1P, MORF4L1, LDLR,
AFMID, CNIH4, ENSG00000231147, DCUN1D3, ZNF623, ITPRID2, UBALD2, MTUS2, ZBTB40, CHMP2B, JAKMIP1, SYNDIG1, FAM219A, OGFOD2, STK24, CLIP4, LRCH4, RELT, AMOT, DMTN, ENSG00000276089, CRY1, LINC03100, TSPYL1, C9orf85,
CDK5RAP1, CTSO, DDX41, MATR3, TAF4B, TF, PLAC8, RARS2, ENSG00000280916, LMAN2L, TNFSF12, OTUD3, CKMT2-AS1, DYNLT2B, RABL6, RNU7-27P, ZCWPW2, RNF227, GLYR1, MINDY2-DT, AL121885.1, RPS20, MTX1, SLC35A2, HADH,
ZNF581, RNF126, MAP3K4, MIER1, FCHSD1, AL138762.1, IFIT3, DDI2, CERT1, ARMC7, RAD23B, LINC01623, ENSG00000240050, FILIP1L, ZBTB6, MTFR1, TMEFF2, MYCBP, SLIRP, GPN1, STX1A, LHPP, U2AF2, LYPD5, UTP23,
NR4A2, ENSG00000223478, PDAP1, CDC45, ZC3HAV1L, PEX2, SPATA33, AP4M1, TMEM11-DT, ABHD17B, MMP23B, RER1, LOC124900193, FLJ30679, PRIM2, AL645608.1, MXI1, HIP1R, TPM1, DENND5A, OXR1, SEL1L, AC010761.2, MNAT1, POLR2K,
RSAD1, ANAPC5, ENSG00000279982, SNRNP40, RMND5B, HELLS, FNDC3B, MANEA-DT, ENSG00000249650, RPS6KA3, AL583722.2, FARSA, TPCN1, ANKAR, MRPL9, TUBA1A, PPOX, CNNM4, FAM86EP, CIB1, GPAA1, PAF1, DHH-AS1, NEFM, PANK3,
PIR, SMCHD1, DYNLRB2, NPHP4, SGTA, MIR378D2HG, MIR762HG, AL137802.2, NLK, MLF1-DT, ENSG00000278041, RPRD1B, RELB, ACADVL, MIOS, AF213884.3, RABAC1, ENSG00000278013, CDYL, CCNF, SFT2D3, ANKMY1, ENSG00000272205, ISOC2, PFN2,
HLA-A, IP6K2, ENSG00000259354, POMK, ARL10, SAV1, AF111167.1, PDIA4, RIN2, SGO2, FRY, GPHN, CAPN3, SEM1, API5, MLLT3, INKA1, PSMA2, ENSG00000231294, FBXW5, KLHL9, ENSG00000227262, FBXO36, ORC1, LRRC59,
COX6B1, STT3B, GCLM, FOXK1, MTMR14, ENSG00000250850, ALKBH3, ZNF714, TATDN2, TMEM123-DT, RPRD2, SNORD45C, EMC1, CCDC85A, ENSG00000063587, BICC1, HSBP1, ZFP3, ENSG00000281010, ENSG00000233008, PGD, EIF2D, ENSG00000231840, ENSG00000227543, RRAGC-DT,
TBK1, ERC2, CTBS, ETFRF1, SUCLG2, TCAIM, INCENP, ENSG00000258777, KCNG3, LOC101926907, LINC02872, MBP, PDXDC2P-NPIPB14P, CLN8, HIRIP3, GCSH, TRIM11, ENSG00000179082, AKNAD1, SBDSP1, AC012615.1, TMEM53, ZNF708, ILK, AC002310.4,
FAM187A, AC073050.1, TEDC1, GDF9, LOC100131496, ENSG00000272980, CABP1-DT, ZNF91, LOC124904048, MTF1, SCARF1, LEMD2, TTLL9, SLC60A1, ENSG00000259066, NQO2, GNB4, CREG2, NRP2, CXorf38, CCDC51, TEAD1, MT-TG, BCL3, ENSG00000236153,
ENSG00000276991, MLEC, OFD1, FAM185A, TRIM62, NOC4L, TRIM35, AC008115.3, ENSG00000156273, NDUFB2, ZNHIT1, AADAT, RANBP10, COA3, SGIP1, ZNF813, FAAP24, EXOC2, ENSG00000217566, MAP2K7, MTERF2, ENSG00000271857, TTC38, LSM14B, METTL23,
SFSWAP, GTPBP3, ENSG00000270761, HPN, ELMO2, CNOT6, SMURF1, SMIM19, SATB2, RBAK, MIR133A1HG, NPEPPS, TMEM132A, AC026770.1, WRN, GBA1LP, MORC3, PORCN-DT, TPI1P2, LMAN1, TLE1, RMRP, ZNF385A, SIRAL1, AC097532.2,
UBE2O, UBE2G1, PRDX6, ENSG00000249740, TNRC6C, CDK13, ARHGEF10, TPD52, UCHL3, AC112219.2, TNC, SYT3, FUNDC2, AC243585.2, LOXL3, MIR125B2, MAP7D3, CT70, C2CD2L, METTL18, ENSG00000254363, DNAJB12, RPL31, RAB31, RXYLT1,
AL008635.1, CRYBG3, ZNF644, ENSG00000238166, ZNF350, ELOVL4, LOC105372253, ARF5, POLDIP3, PARP12, ENSG00000245059, RMP64, GABRG3, CDC42BPA, RPAP2, ECHDC1, AL008718.2, ENSG00000240875, ENTPD2, ZCCHC7, LINC01775, DHX58, ZNF358, POT1, CPD,
LOC101927993, AP005131.3, SAP18, ITGA2-AS1, ATP6V0A1, RNF144A, DDX39B-AS1, AP000282.1, CSRP2, PRMT2IP, RAB1B, ENSG00000225981, LINC02453, AHDC1, PSMB4, FOXA3, SEC24A, ENSG00000267140, UGCG, ZNF594-DT, LINC00933, RAB2A, ENSG00000249679, ENSG00000255872, OCEL1,
RPS21, PEDS1-UBE2V1, PYROXD2, USP34, FAM53B-AS1, ZNF473, NCAM1, WFS1, CNDP2, RNF44, DHX8, ENSG00000272459, SFPQ, AC022182.1, ACD, PSAT1, NAA16, ZNF451, MIR4727, PET117, WASHC2FP, VRK2, SLC9A6, SFXN4, ZFYVE16,
ENSG00000269019, HSD17B1-AS1, ENSG00000245112, RLIM, KAZN, UBP1, PSME3IP1, TNS1, RPS9, NR2C1, ENSG00000186448, SC5D, LATS2, BACE1, SMARCE1, NAGLU, EPN2-AS1, PSMB5, SNORA48, PTPN23-DT, SPAG7, CHPF2, ENSG00000257135, COPB2, CARS1,
ACSS2, MAP2K6, ENSG00000267604, MYBL1, IVD, TYSND1, SNHG15, GLT8D1, SCAF11, ZNF430, MRPS18C, C19orf73, ZBTB11-AS1, ATXN2L, PXN, PDCD6IP, ENSG00000281311, HEXIM2-AS2, FAM120C, UFC1, PCIF1, MMP28, ENSG00000256717, SPATS2, TTC36-AS1,
H4C8, ZNF234, ENSG00000255234, UBASH3B, TMEM245, HAGHL, SLC7A5P1, ARL6IP5, RPS17, STX11, IDE, LIMK2, RN7SL105P, MED13L, AFF3, ARHGAP10, GUSBP2, DNAJC25-GNG10, LINC02280, ZNF337-AS1, TMEM109, PLA2G4C, SMG7-AS1, ENSG00000145979, MED16,
OVOL3, SHROOM4, FBXO11, TAPBPL, DAZAP2, NAPG, RPS4XP16, RELCH, CENPT, PPP2R1A, FAM174A-DT, PUDP, SLC25A5, LINC00881, GORASP2, ELK1, UBA1, BOLA3-DT, KCNJ2-AS1, ACTN2, ENSG00000248394, PEF1, ENSG00000228288, ZNF214, MIR3678,
SNORD27, PPM1K, CRY2, UPF2, SETX, EMILIN2, ZFAND3-DT, CMTR2, BRD10, ENSG00000250600, TBC1D1, BBS7-DT, INPP1, RRP8, TMOD1, RNU6-9, ENSG00000272146, RUSF1, ZNF615, TRAPPC2, C12orf76, ANKS1A, NCKAP5-AS2, PDLIM2, ABHD3,
ENSG00000255439, SYN1, ECI1, HSPB6, ISCA1, MIR3124, SMC3, PRKCE, SRGAP2C, RALA, ENSG00000232044, FAM133B, IGSF9B, COMT, ENSG00000235910, METAP1D, MST1R, DLC1, TNFAIP3, EID3, C5orf34, TPST2, ZC3H8, RGMB-AS1, AL353708.1,
YEATS4, PRKDC, SH3GL3, TSNAX-DT, MOB4, NPRL3, TLL2, STOML2, C1orf56, AC017104.1, ABL2, EXT1, SLC22A4, ENSG00000228956, ENSG00000272663, SULT6B1, PCBP1-AS1, SMG1P3, HS2ST1, EPM2A-DT, RAD9A, CPEB2-DT, KBTBD11-AS1, PRKACA, P4HTM,
AP001267.2, SHMT2, AQR, BRINP2, ENSG00000249359, SP3, MRPL52, ENOSF1, CTSF, ENSG00000279630, IL23A, ELAC1, HNRNPC, ST7-OT4, RN7SL556P, BBIP1, LGR5, POLI, SHC1, AAK1, ENSG00000229204, FABP5, GAS2, ATP7A, SLC2A8,
NAB2, SEMA7A, KCTD3, KRTCAP2, ENSG00000273341, ENSG00000283590, KCNJ2, ENSG00000272192, SSPN, SNX10, IDH3G, MPP3, AC005342.1, ENSG00000267432, DHRS4L1, VEZF1, TSPYL5, ENSG00000251537, NTAQ1, ANKRD7, FBXO7, VCAN-AS1, SALL2, TMEM35B, RNLS,
DNM2, HAPLN1, LASP1, C2orf42, DDX1, ENSG00000177337, ZNF555, ITGB1-DT, R3HDM2, FAXC, PVR, TMEM267, DDOST, ZNF765, CCDC88C-DT, CBX6, ENSG00000152926, HAVCR2, EEF1A1P23, RNU6-8, NSUN3, IFRD2, NFS1, COL4A1, MVB12A,
SPA17, SORL1, GAPDH, RNU1-1, SMAD2, MCU, NOSIP, CLCN6, SVOP, E4F1, KLF7, ENSG00000266929, MKKS, SOCS3-DT, RAB4A, CANX, ZC4H2, ENSG00000255641, TRIM59, NDUFS4, ALYREF, SCAF1, SNHG10, ENSG00000224441, TADA1,
IFT74, RNVU1-26, CFAP210, CHSY3, EFEMP2, AP2A2, EIF2AK1, PAN3, SSR4P1, TSPAN9, ENSG00000223799, RNF146, ANGEL1, KLF13, MDN1, NDUFAF1, KCTD18, UHMK1, LNP1, ENSG00000279865, AL021707.5, RFWD3, TOR3A, CPNE8, NOC3L,
SRRM2-AS1, PDLIM5, LRP12, LRP10, TRABD, POU2F2, DUSP16, GEMIN5, TULP4, MARCHF7, RTCA, DNAJB9, MT-TR, CAPRIN1, LINC02482, ZNF841, KIF18A, RITA1, CCNYL1, ATP8A1, APH1B, LYNX1, ANP32A, LINC02175, GLUD1P3,
ATF7IP, AL161937.1, USP48, ACSS1, MAPRE1, LINC00870, KNTC1, MRPL50, STAU2, CXorf58, KIN, SLC9A3-OT1, LSAMP, SPRTN, ASPA, IKZF4, TLE4, ENO1-AS1, BTBD7, ZNF589, PPP1R11, MIR6821, TIRAP, AL118558.3, PRPF38A,
TJAP1, QNG1, MCL1, ADCY9, PDCD2, ENSG00000230910, CTH, LEPROT, PPP2R2A, METTL25B, MCEE, FAM13B, EPC1, DNAJA3, ENSG00000267282, NAPEPLD, RGMB, Z97205.2, C9orf40, ENSG00000258999, SERHL2, KLHL42, GFOD1, MN1, TAF4,
WAPL, MTPN, OST4, ENSG00000234773, CCDC137, TPST1, TEP1, CLYBL, GNPAT, RUFY1, ENSG00000228512, ORAI3, CCDC27, PALM2, TM7SF2, ENSG00000232487, CCT8, CAB39, OSBPL3, ZNF143, AC087257.1, CLDN11, FAM124A, RNU6-1, EHD1,
SPTY2D1, MANBAL, NCBP2AS2, PMF1, AC068205.2, VPS13D, ENSG00000228404, SERHL, ZBTB38, VARS2, DACT3, SPTSSA, ENSG00000272057, SRRM4, LTN1, RAET1K, SLC7A6OS, LNPK, DTNBP1, INSYN2B, GALNT1, LSM14A, SEPTIN7P13, FXYD3, FAM78B,
TYW1B, MAMSTR, GLUL, ENSG00000196605, AC005332.4, UBXN1, DGKQ, PARP9, REEP4, ENSG00000253917, HINT3, LRPAP1, AC090607.5, TRAFD1, ENSG00000236172, CKAP5, ENSG00000272273, CLCC1, ZIM2-AS1, LINC00574, GTPBP2, ZEB2-AS1, FBXL19-AS1, ENSG00000273596, BRME1,
ENSG00000180385, LINC00427, ACOT7, CSTF1, ENSG00000254854, LOC122526780, DNM1L, MAPKAPK5, ZNF57, CSTF3-DT, C1orf220, H2AC20, CRADD, PACRG-AS3, SLC12A9-AS1, UBE2Q2, POLR1F, HEIH, RBM14, UCP2, GNAQ, AMIGO3, AC131235.3, PSMD4, BLOC1S2,
DNAJC2, PPM1N, AC083880.1, LTBP3, LYSMD2, NRG2, PLEKHJ1, ENSG00000272762, GAMT, ENSG00000282995, MSL2, ATOSA, PDZD7, AC137630.3, NFE2L1, TM2D2, DCLRE1B, ENSG00000228485, PARD6B, MTRF1L, SEC61A1, ABCF2, RPL7, SPDL1, ZNF433,
DNAJC9-AS1, ENSG00000277072, SPOPL, CTRB1, UPP1, EPCIP-AS1, BTF3L4, MPRIP, ENSG00000268750, TMEM186, HOMER3, TMEM132E-DT, JUND, DTD1, MIR574, DMTF1, PODXL2, ZNF224, PHLPP1, KLHL25, MROH6, ENSG00000196951, ARHGEF4, MARCHF6-DT, CPPED1,
AC034102.3, NKAPD1, ENSG00000267360, ALG2, C12orf57, EIF5A2, ARID3A, CDKN1B, CDS2, PTPRK, ENSG00000227799, LINGO1, RPL12, ZC3H6, ISG20, ZNF821, FHOD3, DERA, HSD17B6, PGAP6, SFRP4, AP000757.2, FTO, KIAA0825, AC020558.1,
ENSG00000272617, TSSK3, LINC00506, SECISBP2, CHD9, C6orf89, UBALD1, ANKRD33BP1, GPR107, DISC1, ENSG00000228839, DCAF17, AC006116.9, MRPL53, RNF213, HCFC1R1, SLC30A5, ACADL, AL138831.1, DGAT1, TLK1, AHCTF1, APOO, ARFGEF3, RHBDD2,
RPL10P15, GK, REX1BD, FBRSL1, SUPT3H, AKAP11, COL19A1, TARBP2, AC254629.1, UCK2, SLC35F6, ZMAT1, AL158055.1, ANKRD54, DVL2, BICRAL, ENSG00000270136, STKLD1, RPS3A, C17orf100, CRK, ATP5PF, RN7SK, ODF2L, ACP7,
FAM86KP, LYPLAL1-DT, BOD1L1, PSMD7, AC008738.1, STK32B, ZBTB14, KLRC2, ENSG00000230530, AC145207.7, NUDC, RPL38, AKAP9, ERLN, RC3H1, ENSG00000258677, TUB, SLCO4A1-AS1, SELENOH, NCAM1-AS2, ELF2, RFC2, NUDT2, STX5-DT, ZNFX1,
TMEM161B, REST, ENSG00000272195, ZNF280D, ATP5F1E, HMGXB3, TSC22D1-AS1, AC009126.1, JPX, NCAPH2, EIF5, DUSP22, RPS14, DEMA1, GNS, PRKCA, ENSG00000237118, METTL17, CRHR1, SNRNP200, PELI2, SFT2D1, ATP5F1C, UQCRB, ELMOD2,
NPC2, FBXO4, ENSG00000235513, BAIAP3, VPS26C, LINC01013, ACTR5, SLC12A8, ENSG00000263307, GON7, SLC30A1, ZNF793-AS1, TASOR, IMMT, ZNF8-ERVK3-1, PLCG1, ENSG00000261002, ABHD12, MPP1, ENSG00000280671, RPRD1A, PSMG4, STIMATE-MUSTN1, CHURC1, TAPT1,
DLEU2, LYSMD4, MTNAP1, TRAPPC3, SNX24, KIF5C, SNCA, MIR5684, CRYZL2P-SEC16B, NET1, EVA1C, ARL8B, TENT4A, RNU6-1143P, GTF2F1, GINS3, INO80B, SLC35A5, MIR3074, NDUFC2, COX7B, NOL9, YRDC, ARFIP2, PSMB8,
SLC9A5, GTSE1, B3GALT2, LOC101928796, CSNK1A1, ENC1, AL162591.2, FBXL13, TMEM91, MSL1, CRIM1, ACY1, INTS11, DPH5-DT, SPCS2, CCDC186, WSCD1, PDCD5, SZRD1, ATXN7L3, SRCAP, MB, LRIG1, RPS2, EIF4EBP3,
ZC3H7B, ENSG00000265690, KAT8, VSTM2B-DT, KLF10, SMNDC1, IDUA, DPYSL5, ENSG00000234690, SLC41A3, ING1, MYO9B, SLC25A39, RNU6-1276P, DDX17, MOCS2-DT, AC010761.5, NDUFA6, H2BC12, ENSG00000273154, ALG12, EXOC4, SNHG5, SLC38A4-AS1, PMP2,
UBE2K, C11orf65, AC245884.1, AFG1L, ENSG00000154874, ENSG00000229666, SLC51A, FREM2, FAM120B, TAP1, AC245052.1, MYG1, PTPRH, CADM3, ARL6IP4, BORCS8, ENSG00000272172, ENSG00000273299, LMNB1-DT, HERPUD2-AS1, CCNDBP1, MOCS1, TOMM6, MAFG, UBE2N,
TRAF3IP2-AS1, TFIP11, UQCRQ, AL691403.2, GMCL1, WDR3, DDB1, NCS1, MPP2, HARS1, ENSG00000228782, ARHGAP35, AL592301.1, FANCI, LOC105371574, RAB8A, ZNF283, PAM16, SHPK, LINC02610, TOR1AIP1, UQCRH, LYST, ENSG00000259572, ATAD2B,
MITF, C18orf54, PSMA6, MROH8, SRM, GLRX2, STUM, RNF141, ZNF442, DMC1, NANOS1, FAM234B, CBX8, DSTYK, ELP5, GPN3, FLJ38576, NOTCH2, ANXA6, TRIM26, RPL28, LRRC49, ACP1, METTL14, MARK2,
ENSG00000233058, UROD, ENSG00000259372, ACIN1, TIMCC, CRYAB, ENSG00000133961, ENSG00000272645, FAM168B, RNF25, SHLD2, MPC1, MINAR1, JPH1, CRLS1, H2BC18, DDIT3, PRADX, MIR219A2HG, RIC1, EML2, KCNIP2, ENSG00000270419, CLHC1, C19orf47,
PATL2, AC012313.7, LDHD, LINC02029, TWNK, BCAS1, CFAP298-TCP10L, TSC22D4, AL158152.2, TIGD4, C8orf48, CCDC13-AS1, AL023803.3, RBM27, SDHAF2, NUCKS1, LZTS1, PCYT2, PSME4, SQSTM1, IKBKG, AC127002.2, TIAL1, ZNF256, PNKD,
ITGA2, UNKL-AS1, MOCS2, CA11, AL451085.1, RHBDD3, RNA5SP283, H2BC26, LINC01844, NBPF12, HIGD2B, CCDC122, PAFAH1B1, ZSCAN5A, MTX3, TYW1, SYF2, NBEA, SDHD, RPP38, GSK3B, ITGA7, PWWP3A, SNORA26, CD46,
TGIF1, ZSWIM5, ENSG00000263126, SEC24B, PPP1CB, PIK3C2B, ENSG00000262304, GPALPP1, LIN37, UTP15, MARCHF3, RPS19BP1, SF1, ATP6V0A2, HSD17B12, ACAD9, HPCAL1, SNRPF, TOE1, THUMPD3, PTAR1, RIT1, ZNF106, SKAP2, PPP1R15A,
RCAN2, EPB41, THY1, ENSG00000245552, GPR62, BCR, VIPAS39, KDM5B, ZFYVE26, SEC61B, LYRM7, ENSG00000264458, CSTB, ARMC3, OXNAD1, AC073896.4, EMC3, CLTB, DEPTOR, POU2F1, LRRCC1, ENSG00000246560, LINC01770, STON2, GLIPR1L1,
SNX17, HELZ, DMPK, TMEM41B, MST1L, ENSG00000280186, KCTD11, SREBF1, USP36, RANBP3-DT, DFFA, EHD4, CBLB, ENSG00000245910, AC006483.2, ENSG00000269307, BOP1, ITGB1, TPRA1, MIR4482, DOHH, CBFB, TSG101, RTF2, CDC42SE2,
ZNF470, PNPLA8, STRN4, FADS2, SNRNP70, TM2D1, AL360012.1, POLR3GL, SLC35B3, SLC25A40, FERRY3, POLD2, PMPCB, ENTPD6, SLC38A6, STYK1, LIPT2-AS1, CCDC87, TMEM37, ZNF571, TRAK2, GUSB, ENSG00000228350, SNORD46, ENSG00000270673,
AC002511.1, NGRN, ENSG00000235790, EXOSC8, RWDD3-DT, HMGA1, CIT, RN7SL3, CPS1, ENSG00000236816, CHD8, TPCN2, AC133552.5, ATXN7L2, EEFSEC, AC009163.7, PIK3R3, LINC02328, HEY2, PPT2, ZNF596, AP5M1, ZNF407-AS1, ENSG00000257303, RBPMS,
NT5C3B, FAXDC2, ENSG00000230555, PPP2R3A, RAG2, VWC2L, ALMS1, LINC03122, KLHDC1, SSU72-AS1, PAFAH1B3, SLC35B2, PPP1R16A, TCEAL3, MTX2, RNU6-560P, AC018529.1, MYCBP2, PDCL, MRAS, EXOC3, MRPL1, TMPO-AS1, SETBP1, INTS2,
HOGA1, RC3H2, GGPS1, MCTS2, NDUFS6, THAP2, TAF1A-AS1, H2BC7, LRRC23, H2AJ, MPHOSPH10, ZFAND2A-DT, AC087289.2, DNAJB14, AGRN, URB2, BUD31, VMA21, ILF3-DT, TTC23L-AS1, USP12, SLC22A15, FAM220A, LRP3, LOC107986448,
XPNPEP3, TFB2M, MIR5787, VSTM2B, ENSG00000176700, CLPTM1L, CHTF8, ASTN2, ZNF2, ENSG00000271855, ARRB1, UBE2B, GTF2IRD1P1, MPZL1, PLPP3, SERPINI1, WDR54, POLN, CREB1, ABAT, IRF3, APOLD1, PDZD2, ENSG00000200084, LAMA5,
LARP1, ZNF580, OTUB2, GNL3L, WDSUB1, GTF3A, URGCP, AC005696.1, GOSR2, DPY19L3, CCDC125, AP000781.1, FBXO46, AP3M1, CCDC112, IGFL4, PICK1, SRSF2, PGAP4, CEP57, UFSP2, ENSG00000229276, ENSG00000255966, LIMCH1, CAPS2,
TMEM178B, ENSG00000272657, AL590714.1, ENSG00000258704, ISG20L2, PKD1L2, LOC105373974, MON2, ENSG00000231170, PCNX4-DT, TAF1A, MT-TC, RNF169, METTL3, MIA3, LOC102724768, CCDC6, MAP4K2, ENSG00000251079, PGBD4, FKBPL, COQ7, NDUFA12, PHYHD1, FKTN-AS1,
LOC101929408, BBX, AC026458.2, SGK1, TBXAS1, ZMYM3, LINC01431, CEP72, ZNF229, AP5Z1, ATF1, ENSG00000279650, ITPKB, RPUSD2, KARS1, POLR3H, HEXIM2, RNA5S6, LINC-PINT, ZFX-AS1, CDK4, UQCRFS1-DT, MIR4665, ENSG00000279259, HSPB2-C11orf52,
COX7A2L, ENSG00000234233, DOK1, DHDDS, OIP5, BCAP29, MTHFR, P3H2, ENSG00000279171, LINC01275, SLC25A15, CDKL2, KLHDC10, COX11, GCH1, OLIG1, ENSG00000269859, TOPBP1, EPB41L1, RBM5, ATF7-NPFF, NHSL3, VAMP8, CAPN13, ENSG00000260537,
PRDM11, OTUD5, AHSA1, ZNF185, AL392083.1, DPCD, MAPK8IP3, KIF20B, SLC25A30, CLDN1, FAM193B, CLCN5, EFCC1, ENSG00000224467, SPINDOC, CSMD2, CREBL2, PTK7, DYM, UBXN6, HIF1AN, TCHP, NUP155, TXNDC9, PWWP2A,
PEPD, EIF4G2, BIVM, AC016773.1, MYB, TTC14-DT, ARAP1, HSPA1L, DNAJC18, TAP2, RNF216, GIPC2, MIR210HG, RNF214, PLD1, HEATR5B, FNDC3A, ENSG00000279691, SMG1P5, OR2T4, ZNF609, ASTE1, ELL, SOX9-AS1, BDH2,
RHOT1, FRS3, BCORL1, SLC35A1, RNU1-2, RNU7-182P, LINC00910, ENSG00000223734, RAB7B, ACOT13, ASH1L, AL359091.3, PRAF2, IQCK-AS1, LACTB, MRPL14, BPTF, PNLDC1, ENTPD1-AS1, CCDC59, SPRED2, PPM1D, CLSTN1, HK2, SNX8,
KIAA0930, MPHOSPH6, EMC4, RARS1, ABHD13, EEF1A1, TESK1, TMEM216, OSGEPL1-AS1, SCARNA13, CDR2-DT, RBM25, ENSG00000255136, RNF5, H1-0, CCDC18, SMIM26, ENSG00000231711, HOMER2, SAMHD1, ALDH1A2, SERINC5, MIR325HG, BEND3, MRPL54,
GANAB, IQSEC1, TMEM11, EME1, SERINC1, LINC01549, NFIB-AS1, KIF1A, STT3A-AS1, SGCD, ZNF222, NOP58, PLXDC2, PRKD1, ZNF561-AS1, ZMYND12, FANCA, PSMG3, PHF1, MOSPD3, ZNF184, PIK3R2, YIPF4, CTNNAL1, SUV39H1,
ZNF892, RUFY2, NAXE, TRIM75, SASH1, MARVELD2, LINC00863, PTGR3, LINC02572, NDUFS7, POLD4, RPL5, TMEM64, YARS2, KDM5D, DCAF8, RNU6ATAC, LYPD1, CIP2A, EIF3I, SEPTIN3, DEDD2, LAMA5-AS1, WWTR1-AS1, NICN1,
ENSG00000261071, NOPCHAP1, ENSG00000231643, SDHAF3, SMIM5, PACRGL, TSNARE1, LINC00606, DPH1, TADA2B, SPPL3, CCDC97, TSPAN7, QTRT1, ENSG00000267146, PKD2L2, ABHD14A-ACY1, ALG1, NALF2, ABCA5, ENSG00000246263, CHGB, ALDH4A1, AC107884.2, EIF3J-DT,
CLDND2, PRPSAP1, PAPSS1, MMD, ENSG00000270475, ARL13B, CDK1, GMEB1, WDR43, EIF4G1, PHKG1, RBSN, FYRD1, NFYC, RPL15, ECI2-DT, CDH8, DUSP4, ENSG00000255517, DOLPP1, ENSG00000225138, PCNT, MCUR1, ALG10B, CC2D1A,
ZSCAN25, CASZ1, ENSG00000264772, ENSG00000237054, ROM1, ZNF793, PRKRIP1, EIF4H, SNORD58B, ABL1, R3HDM4, KCTD21, LETMD1, ZNF302, PHAX, NDFIP2-AS1, EEF1AKMT1, WNT10A, AC008543.5, TEX22, DNA2, HAPLN2, NUFIP2, FBXO5, OAF,
MLF2, CFAP61, PFKFB3, HDAC4-AS1, ILRUN, ZNF454, TRMT10A, HYLS1, CHCHD7, STARD10, ARID2, AC090360.1, ENSG00000278966, KLLN, MKNK1, RPS23, TBPL1, SNORD118, WWC3, ENSG00000263370, TRMT1L, AK9, CADM2, DAPK2, UQCC3,
FHIP1A, PLP1, ZNF550, VWA5B2, EXD3, PARL, FAF2, RPL30, TSSC4, TXNRD1, CACYBP, RBBP8, PPP2R5C, ZNF285, CDK17, ENSG00000258446, AL136301.1, GALNT14, REL-DT, FAM111A-DT, UGT8, LRP5L, PARD6G, CLASRP, LEKR1,
PSRC1, TMEM258, UBQLN2, CEROX1, BMS1P1, RNASEH2B, TMEM47, CTNNB1, ZNF426-DT, FANCD2, ZNF362, ENSG00000229539, RNF166, DCTPP1, ENSG00000248503, CHST10, TSR3, MZT2A, AC090844.2, TRIM36, INO80E, AZI2, SGMS1, MCFD2, ZSCAN21,
ENSG00000269533, COPA, STAT5B, RMDN1, CIBAR1, EXOSC10, RASSF2, STRAP, ZYX, LRRC74B, ADAM22, TSPAN3, EXOSC3, PTPN13, TTC23, ZNF511, SLC25A24, GPRC5C, CBFA2T2, PAXIP1-DT, AC068025.1, PLD3, LRIG3-DT, IGSF9, AC009902.3,
SLC44A1, MIR4754, GTF2H3, FAR2-AS1, ENSG00000259054, SPMIP4, PCYOX1L, AC137590.2, DIP2B, SYCE3, BTN2A1, C1orf94, ENSG00000229947, LINC02256, BEX3, FNTA, HSPA14, PRELID3A, SGCB, COPS9, AC010198.1, SNHG19, AC145285.3, NHSL1, SRGAP1,
CHAC2, ENSG00000258971, GRAMD1A, BBS7, CAMK2G, CCNH, TPP2, PTPRM, PDE4DIP, ENSG00000256377, MIR4780, SLC30A6-DT, ZNF529, CDC6, LRRC41, DNAJC27, RALGDS, ENSG00000204060, CAND2, C11orf98, ISLR2, ZDHHC21, DYNC1LI2-DT, STAT6, PLAUR,
G6PC3, ENSG00000264920, ZNF724, TTC28-AS1, NOVA1-DT, ENSG00000260007, TSC22D2, MRE11, PGP, SMIM15, AC084125.1, ENSG00000251569, UTS2B, ZNF354B, ENSG00000231856, C19orf44, TMPPE, ENSG00000279703, ENSG00000267986, EGLN3, ENSG00000272556, MAP3K3, POFUT3, TRIP4, PNRC2,
LZTR1, ENSG00000216331, KATNB1, STX4, NDUFB3, AL162713.1, NR2F1, REEP3, FAM86MP, ASB1, TCP11L2, TMUB2, VMP1, GTF2E2, RNVU1-22, ZNF319, RAB12, ZNF333, BCL2, BCS1L, RNF139-DT, PGBD1, AP001062.2, LPIN1, SRPK1,
WDR6, CSKMT, ESYT2, ERBB2, C9orf43, P3H4, CHMP2A, PIH1D1, TMEM191A, GM2A, ATN1, CCDC159, ROCK1, LINC00667, IDH1, ENSG00000237301, LRIG2-DT, ZNF12, CRYZL2P, POM121C, TTK, ELAPOR2, CUL1, EFHC1, PAIP2,
GARS1, DBF4, USP15, STMN1, DNAAF11, IQCC, MOCS3, AP1S2, ZNF540, CCN3, MDC1, TGFBRAP1, HYPK, ACSL4, EPS8, CREM, ARMC5, PLXNC1-AS1, PRKCSH, DMWD, CFAP58-DT, AGBL3, HPN-AS1, GALT, ITGAE,
EZR, MIR3188, EPB41L4A, LOC124906712, GIT2, C6orf62, CHD1, GOLGA7, EPHB2, ZNF749, EDEM1, ARHGEF37, SKP2, MARS1, ZNF697, FUBP1, ZHX1, ERMAP, RPE, C3orf80, LINC01730, MSANTD3, ITM2B, MARCHF10, ZFYVE27,
SLC8A2, COPZ1, FAM229B, FOXN2, ADGRE2, MIR125B1, TOMM20L, GINS2, PSKH1, C17orf75, PTGR1, ABCA2, ENSG00000267395, HTRA2, ARPP21, SMIM20, ANXA7, ARHGAP33, ENSG00000260404, TM9SF1, AP2M1, GINS1, SDC1, RIDA, ZBED3-AS1,
ADORA1, LOC105372705, PIGP, BCKDHA, MIR933, FAM219B, ENSG00000215878, RSPRY1, XXYLT1, UNC45A, STXBP1, LSM12, AC243571.2, NDRG3, AL022313.2, SNX2, ABR, PDK1, ENSG00000260057, EOLA2, OXCT1, DST, SHISA4, RAD21-AS1, PCGF5,
CFAP36, CENPL, ZNF284, AK2, INTS7, PIGO, MKLN1-AS, CPSF7, CEMP1, IL17RD, C1QTNF2, TRIM8, KLF15, PURA, SCOC, MCF2L, ZBTB24, PABPN1, UNC13B, AC007907.1, ACP6, RSPH14, RAB10, RPN2, NSMCE1,
GTF2E1, AC018653.3, RAB4A-AS1, SRGAP3, MRRF, PPP2R5B, TRMT5, MRPS15, AC062015.1, SELENOOLP, RRP9, PANK2, DOP1B, C19orf53, TMEM141, IL6ST, MRPS34, CCDC127, ENSG00000064489, GSTA4, DTNB, ELOVL3, NOVA1, TBC1D19, SDHAP1,
TYK2, USP46, RTRAF, LTAP1, GPR155, C2orf15, BZW2, ZNF436-AS1, MRPL51, TZMP1, NDFIP2, NXPE3, TMBIM6, NIPSNAP1, GIPC1, HRK, TSPYL4, FERMT2, RPSAP36, EBPL, ENSG00000258120, ENSG00000273189, ANTKMT, SCAMP4, ENSG00000283563,
CALR, SESN3, PARP4, RNU5A-7P, ABCA7, QSER1, ZNF22-AS1, RACGAP1, GNA14, EXD1, TNFAIP2, WNT2B, TBCD, NUF2, WDR41, PHF7, NDUFC2-KCTD14, COL16A1, KCNIP1, ENSG00000252211, EBLN3P, KDM3A, CPSF6, AC093503.1, NRSN2,
RNGTT, PLA2G7, CACFD1, ENSG00000280400, KCND3-IT1, MMP14, KCTD16, MIR2276, TTC39C-AS1, NPY1R, AC130343.2, PCYT1A, ZNF503-AS2, DYRK1B, SLC9A8, AKIP1, CFAP263, RBM12B-DT, PUS7L, CEP152, TTBK1, COQ6, MED29, MINDY2, ENSG00000243491,
GPANK1, PPFIA3, CACUL1, PRMT7, HPS3, ENSG00000267287, MYRF, PHTF2, CDC25B, DCAF10, SEC24B-AS1, GTF2H5, ZNF433-AS1, VAMP1, ATP6V0D1-DT, TRAPPC11, AC011474.2, KDM5C, AC021491.1, OVCA2, ZBTB42, RNMT, ENSG00000249967, CRISPLD2, NDST2,
POU3F3, TSPAN11, STARD6, RBBP7, BNIP3, PROX1-AS1, MARCKS, ANKZF1, CCDC157, PODXL, NUP88, ABCD4, UBXN4, ENSG00000232455, CTNNBIP1, ZCCHC8, TRIL, SAP30-DT, B3GALT6, LMTK1, NCAPG, KIAA1755, CLPTM1, KLHL14, SH3BP5,
KLHDC2, TMCC3, FIS1, AL020997.2, PRSS23, RPS5, RBM15-AS1, USP54, CTNS, FGFR1, ZNF134, VGLL4, TEX9, AL392089.1, RPL36AL, ENSG00000264300, HSD17B10, MYL12A, AL391497.1, CLGN, FBXW7, ENSG00000215447, ATOH8, CLASP1, NLN,
STAM, SAMMSON, ENSG00000272639, HOOK2, ENSG00000228175, ZNF736, GFM2, RBM33-DT, ZNF658, SSH1, BLTP2, ENSG00000198948, LINC01591, GRN, LINC01109, DOCK11, MEF2D, ENSG00000224540, FNTB, ENSG00000255121, SLC38A10, FAABTP, MIR1284, SPRYD3, RMDN2,
IFT70A, DCAF11, KATNBL1, PCGF6, CDKN2C, SH3KBP1, MZT1, AC005618.1, SARS2, RRM2B, XNDC1N, POLR3D, STRN, ARPC5, RUVBL1-AS1, TOP6BL, CCDC88A, DENND1A, ENSG00000255292, MYCL, FAM3C, EPCAM, BUD13, RHOQ, LINC02199,
NME9, EIF4B, SNHG11, TMX3, GAS5, MTSS1, PPA2, AC016738.1, ZNF471, WDR4, SDCBP2-AS1, BBLN, DDX24, CLPX, TTC12-DT, CPSF1, ZNF562, BMP8A, NUP42, ENSG00000245468, TPMT, NFIC, AC005229.4, FGF14, SLC2A6,
FOXO4, ALG3, IFI27L1, AC008735.2, DHX57, FASTKD2, RNF38, PLEKHA5, SIRT3, SRPRB, RP9P, AC134682.1, ZNF767P, MT-RNR2, GHDC, NBEAL1, HS6ST1, SPOCK1, GSK3A, CASTOR3P, SCYL3, SPATA1, SOX2, PRMT5-DT, MAG,
MIA2-AS1, ZSCAN2, SMOC1, C1GALT1C1, AMBP, SOX21, ATP5PO, ABCC13, PTPN18, MED28, FAM222A-AS1, HERC5, CCNY, MRPS5, CAMSAP1, RPL23A, ZBTB43, ENSG00000229989, ENSG00000223745, RAP1GDS1, ZSWIM4, TRIM52, HEG1, HCG25, TEFM,
GPC1-AS1, JMJD6, GLCCI1, AC084082.1, AL355001.2, AC011498.1, AP001267.1, ALAS1, ENSG00000278922, AC026726.1, CMTM3, POMZP3, HSPB9, MIER3, SETDB2, RNF8, RUSF1-DT, ENSG00000228015, CSNK1D, NBR1, TMEM87B, L2HGDH, TDH-AS1, PAFAH1B2, LSM4,
DBNL, RWDD3, DNAAF1, DEPDC4, TAF5, MAP3K2, MKLN1, ATAD3A, ARMC9, SNORD2, BICD1, SNRPB, NSMCE3, ZC2HC1A, ENSG00000238290, REV3L, DYNC2H1, ENSG00000168852, SDE2, ENSG00000224318, AC007029.1, TBL3, AC022154.1, KBTBD11-OT1, TSNAXIP1,
BTN3A2, AC079313.2, RPL23AP79, AC074389.3, SF3B5, ENSG00000246323, ZNF620, CWF19L1, POLR2F-AS1, RPL34P35, CXXC4, ZNF397, GRINA, GGH, LDLRAP1, UCN2, CHD2, QARS1, LINC00706, ZNF670-ZNF695, CDC42SE1, RANGAP1, TNFRSF21, TMEM165, UHRF1,
TAF2, PMPCA, H3-3A, AIDA, AC131254.2, REPS2, TPD52L2, ENSG00000249494, ENSG00000214559, ALAD, SCARNA2, ZNF202, PLK2, TMEM127, ZNF221, DIS3L-AS1, ZNF345, BLVRB, MELTF-AS1, COX8A, SMU1, C8G, ENSG00000223473, CLUH, TMEM129,
DHPS, AC026691.1, LSM11, ZNF747, PDE1A, PRRT3-AS1, PPIL4, UBR7, TMEM250, SHMT1, FOS, RBM12, TMTC4, POLR2M, AL035701.1, GSTM1, IL5, ENSG00000231770, MIR6504, ERLEC1, PIMREG, BPNT2, TMEM121, CCNB1, C19orf48P

Factor: OLIG2 (oligodendrocyte transcription factor 2)
